# Ligamentum flavum hypertrophy

Organism: Homo sapiens
Source: DisGeNET, all sources
Class: Disease or Syndrome

Score below 0.1, mostly text-mined (9):
- CAT (catalase)
- CDKN2A (cyclin dependent kinase inhibitor 2A)
- LPAR1 (lysophosphatidic acid receptor 1)
- ELN (elastin)
- FGF9 (fibroblast growth factor 9)
- S100A1 (S100 calcium binding protein A1)
- S100B (S100 calcium binding protein B)
- CCN5 (cellular communication network factor 5)
- H3P10 (H3 histone pseudogene 10)

UMLS: C4285709
